fetal akinesia deformation sequence syndrome 2
Drosophila melanogaster, Alliance of Genome Resources disease annotations

A fetal akinesia deformation sequence that has material basis in homozygous or compound heterozygous mutation in the RAPSN gene on chromosome 11p11.2.

Identifier: DOID:0111378
Synonyms: FADS2; fetal akinesia deformation sequence 2
Parent terms: is a autosomal recessive disease; is a fetal akinesia deformation sequence syndrome
Evidence codes: IEA electronic annotation

Associated genes (1):
- CG1909 (uncharacterized protein): implicated via orthology, IEA based on RAPSN (Hsa)
